# PIGA

Organism: Homo sapiens
Source: Harmonizome dataset NURSA Protein-Protein Interactions
Set type: interacting protein
Association: protein-protein associations by co-occurrence of proteins in complexes recovered using IP-MS
Measurement: protein complex by immuno-precipitation followed by mass spectrometry

phosphatidylinositol glycan anchor biosynthesis, class A. This gene encodes a protein required for synthesis of N-acetylglucosaminyl phosphatidylinositol (GlcNAc-PI), the first intermediate in the biosynthetic pathway of GPI anchor. The GPI anchor is a glycolipid found on many blood cells and which serves to anchor proteins to the cell surface. Paroxysmal nocturnal hemoglobinuria, an acquired hematologic disorder, has been shown to result from mutations in this gene. Alternate splice variants have been characterized. A related pseudogene is located on chromosome 12. [provided by RefSeq, Jun 2010] (NCBI Entrez Gene Database, 5277)

Genes (6):
ACTB, ARHGEF12, NAGK, AKAP13, TAOK1, FLAD1

Link: http://www.ncbi.nlm.nih.gov/gene/5277
